SLC29A1
Homo sapiens, miEAA, NPInter mature

microRNAs (36):
hsa-miR-105-3p, hsa-miR-1205, hsa-miR-1207-3p, hsa-miR-124-3p, hsa-miR-1270, hsa-miR-1285-3p, hsa-miR-149-3p, hsa-miR-1827, hsa-miR-183-3p, hsa-miR-185-3p, hsa-miR-18a-3p, hsa-miR-1909-3p, hsa-miR-2110, hsa-miR-298, hsa-miR-3074-3p, hsa-miR-30b-3p, hsa-miR-3141, hsa-miR-3150a-3p, hsa-miR-3175, hsa-miR-3194-5p, hsa-miR-3197, hsa-miR-337-3p, hsa-miR-34b-3p, hsa-miR-4253, hsa-miR-4259,
hsa-miR-4306, hsa-miR-449c-3p, hsa-miR-506-3p, hsa-miR-555, hsa-miR-593-3p, hsa-miR-612, hsa-miR-762, hsa-miR-874-3p, hsa-miR-922, hsa-miR-939-5p, hsa-miR-940
